# muscle organ development (GO:0007517)

Organism: Mus musculus
Source: miEAA, GO Annotations indirect mature

microRNAs (68):
- mmu-let-7b-5p
- mmu-miR-1199-5p
- mmu-miR-124-3p
- mmu-miR-128-3p
- mmu-miR-129-1-3p
- mmu-miR-129-2-3p
- mmu-miR-129-5p
- mmu-miR-136-5p
- mmu-miR-148a-3p
- mmu-miR-149-5p
- mmu-miR-15a-5p
- mmu-miR-17-5p
- mmu-miR-182-5p
- mmu-miR-1950
- mmu-miR-1a-3p
- mmu-miR-206-3p
- mmu-miR-210-3p
- mmu-miR-216b-5p
- mmu-miR-223-3p
- mmu-miR-23a-3p
- mmu-miR-24-3p
- mmu-miR-27a-3p
- mmu-miR-27b-3p
- mmu-miR-297a-5p
- mmu-miR-3065-5p
- mmu-miR-3084-3p
- mmu-miR-30e-5p
- mmu-miR-31-5p
- mmu-miR-3110-5p
- mmu-miR-329-3p
- mmu-miR-335-3p
- mmu-miR-340-5p
- mmu-miR-342-3p
- mmu-miR-3470a
- mmu-miR-34b-5p
- mmu-miR-362-3p
- mmu-miR-377-3p
- mmu-miR-380-3p
- mmu-miR-381-3p
- mmu-miR-425-5p
- mmu-miR-451a
- mmu-miR-466d-5p
- mmu-miR-466f
- mmu-miR-466f-3p
- mmu-miR-466h-5p
- mmu-miR-466i-3p
- mmu-miR-466i-5p
- mmu-miR-466j
- mmu-miR-466k
- mmu-miR-466l-5p
- mmu-miR-466m-5p
- mmu-miR-466n-5p
- mmu-miR-467f
- mmu-miR-501-5p
- mmu-miR-532-3p
- mmu-miR-539-3p
- mmu-miR-539-5p
- mmu-miR-568
- mmu-miR-669f-3p
- mmu-miR-669m-5p
- mmu-miR-673-5p
- mmu-miR-675-5p
- mmu-miR-686
- mmu-miR-692
- mmu-miR-693-3p
- mmu-miR-694
- mmu-miR-706
- mmu-miR-9-5p
